Therapeutic Target Database, successful target

Drugs by highest clinical status
Approved: Digitoxin (inhibitor); Sanguinarine (modulator); Digoxin (inhibitor)
Phase 2: Rostafuroxin (modulator); PBI-05204 (inhibitor)
Phase 1: RX108
Discontinued in Phase 2: Istaroxime (inhibitor)
Terminated: Cordil (modulator)

Function: Maintain resting potential, affects transport, and regulates cellular volume. Function as a signal transducer/integrator to regulate the MAPK pathway, ROS, as well as intracellular calcium. 
Class: Acid anhydrides hydrolase
Synonyms: Na(+)/K(+) ATPase
Gene: ATP1A1; ATP1A2; ATP1A3; ATP1B1; ATP1B2; ATP1B3
Target: Sodium/potassium-transporting ATPase (SPT ATPase)
